KIDNEY DISORDER
Homo sapiens, Enrichr library ClinVar 2025

Set type: genes associated with a disease
Resource: https://www.ncbi.nlm.nih.gov/clinvar/

Genes (47):
NEK8, PDSS2, COL4A4, SLC3A1, CEP290, CFHR5, CFH, CFHR2, NPHP1, CD46, NLRP3, CFI, NPHS2, INF2, COL4A3, GLIS2, INVS, UMOD, MYO1E, CFHR4, NPHP4, THBD, MYH9, PLA2R1, C3,
NPHP3, TMEM67, RPGRIP1L, DGKE, NPHS1, LMNB2, PLCE1, KCTD11, SDCCAG8, TRPC6, CFHR1, ACTN4, SMARCAL1, XPNPEP3, LMX1B, COQ8B, COL4A5, WT1, HNRNPC, CFHR3, CD2AP, CFB
